abnormal neocortex size
Mus musculus, Mouse Genome Informatics, Mammalian Phenotype annotations of single-gene genotypes

deviation from the average range of neocortex size compared to normal

Identifier: MP:0020066
Parent terms: is a abnormal neocortex morphology
Child terms with annotated genes: increased neocortex size (5); decreased neocortex size (6)

Genes whose perturbation gives this phenotype (3):
- Ncaph2 (non-SMC condensin II complex, subunit H2): Ncaph2<nes>/Ncaph2<nes> PMID:27737959
- Wdr62 (WD repeat domain 62): Wdr62<tm1.1Jfch>/Wdr62<tm1.1Jfch> PMID:31197141
- Dlg3 (discs large MAGUK scaffold protein 3): Dlg3<tm1Grnt>/Y PMID:27466188

Further genes annotated to more specific terms (11):
Arfgef1 Arhgap11a Cep135 Elp2 Htt Magoh Nfix Nr2f1 Pantr2 Spock3 Wdfy3
